Eiken syndrome
Xenopus laevis, Alliance of Genome Resources disease annotations

A bone development disease characterized by severely delayed ossification primarily of the epiphyses, pelvis, hands, and feet and abnormal bone modeling of the hands and feet that has material basis in homozygous or compound heterozygous mutation in the PTHR1 gene on chromosome 3p21.31.

Identifier: DOID:0111732
Synonyms: bone modeling defect of hands and feet; Eiken skeletal dysplasia
Parent terms: is a autosomal recessive disease; is a osteochondrodysplasia; is a Congenital Foot Deformities; is a Congenital Hand Deformities
Evidence codes: IEA electronic annotation

Associated genes (2):
- pth1r.L (parathyroid hormone 1 receptor L homeolog): implicated via orthology, IEA based on PTH1R (Hsa)
- pth1r.S (parathyroid hormone 1 receptor S homeolog): implicated via orthology, IEA based on PTH1R (Hsa)
